bicarbonate transmembrane transporter activity
Homo sapiens, miEAA, miRPathDB GO Molecular function mature

microRNAs (1):
hsa-miR-494-3p
